PC(20:3(5Z,8Z,11Z)/20:4(5Z,8Z,11Z,14Z))
Homo sapiens, Harmonizome dataset HMDB Metabolites of Enzymes

Link: http://www.hmdb.ca/metabolites/HMDB08378
Set type: metabolite
Association: protein-metabolite associations by manual literature curation
Measurement: association by literature curation

Genes (77):
SCGB1A1, PLA2G2C, PLA2G1B, PLA2G12B, PLCD3, PEMT, PLA2G2D, PITPNM3, PNPLA6, PLSCR5, PLD3, PLSCR1, PLD1, PLTP, SGMS2, ATP8A1, PLA2G4A, PTDSS1, ATP8B4, PLA2G3, ATP10D, PLA2G6, ATP11A, ATP10A, PLA2G15,
PLA2G4B, CHKA, ATP8B3, PLA2G12A, ATP8B1, PLD4, LPCAT3, PLD6, LRAT, APOA5, LYPLA2, PLA2G10, PITPNM2, PLA2G5, PLA2G4D, CLC, MOGAT2, CHPT1, ATP8B2, PEBP1, ABCB4, PLD2, BDH1, ATP11C, ATP10B,
ARFGAP1, PLSCR4, PLA2G4F, PEBP4, PLA2G4C, CEPT1, LCAT, PCTP, PLA2G4E, PCYT1B, PCYT1A, PLA2G2E, PLSCR2, PITPNB, LPCAT1, PLB1, PLA2G2A, LPCAT2, PLSCR3, PLA2G2F, LYPLA1, ATP9A, ATP11B, ATP8A2, PITPNA,
SGMS1, PITPNM1
